Organism: Homo sapiens
Source: Harmonizome dataset COSMIC Cell Line Gene Mutation Profiles
Set type: cell line
Association: gene-cell line associations by mutation of gene in cell line
Measurement: gene mutation by data aggregation

Genes (589):
NAV2, PERP, TRPC1, ACTRT1, SYNE2, MIA3, TRMT13, ZBTB20, TECRL, ATP1A3, ANKRD62, HSPA1L, TCHHL1, POLI, IMPA1, ABCC12, OR51V1, TECPR2, ABCA10, TTC27, MAP3K21, MED16, CFAP46, MTHFD1, TSHZ1,
S100G, RTN1, BMS1, DMBX1, PLEKHA8, PKD1L3, ZSWIM1, GPR174, ISOC2, SERPINB4, MARCKS, MADD, FANCF, ARHGEF26, SYNM, PLAA, SVEP1, SIAH3, STK16, UGT2B4, ANK2, ADCY4, KCNT2, CHN2, KLHL14,
DNAH11, DUOXA2, PZP, SYT14, ZNF236, TRIM44, P4HA3, PTPRB, SLX4, HCK, CES5A, CA1, SH2D4B, RET, THSD7B, EPHX3, PCDHGA2, ATP8A2, QARS, ARPP21, THOC5, PCDH20, OTOP1, OR51B4, JPH2,
CRYBG1, MST1R, ADGRB2, TXNRD1, TAS1R3, DUOX1, LRRC49, QRICH2, PUS7L, GP2, LAMA5, SEMA5A, ADGRG4, SRP54, EXOC7, OPN5, NEFM, NEXMIF, DYNC1H1, INPPL1, PLEC, ANKEF1, DRC7, A1BG, SMARCC1,
CHIA, EXTL3, RTEL1, DSEL, RNF212, LGI1, HERC1, SPTBN5, CNBD1, TTBK2, CACNG2, NBEAL1, KANK4, FBN2, ITGAM, AFF1, TUBA3C, IMPG2, PKN3, LRAT, SYNGR1, CASKIN2, CNTNAP2, SBF2, GABRG3,
PRKDC, LDLRAD3, CHD8, AGPAT4, MYO19, JAKMIP1, GFPT1, CBX2, ZC3H11A, ELOA3P, COL11A1, COL25A1, DOCK7, ASXL3, MPEG1, TBC1D21, GFOD2, GPRC6A, SCN9A, POFUT2, LGI4, SPEF2, LARP4, PROS1, DYNC1I1,
TPSB2, THBS2, GGT7, OR10W1, SALL2, CCN6, HYDIN, H2BW2, ACACB, UGGT1, ZC3H14, NEK11, BCO2, EHMT1, TPTE, ART3, OR2T1, DCAF12, SLC25A24, TMEM255B, NRL, CHRNA7, PRR23B, PITX2, TM6SF2,
ADAMTS10, EVC2, CHRNA9, SEZ6L, ERCC6, RGS7, XYLT1, GAB2, CTNNA1, TDRD5, PSIP1, ANKK1, ADAMTSL3, ITGA1, OR11L1, PTH2R, PFKM, UGT8, CALB1, KIF20B, WDFY4, CASP12, DEFB4A, ITGAD, WDR73,
HCST, PAPPA2, NEB, TRHDE, HEATR1, ZNF619, TMPRSS5, TPX2, ZNF677, HTR4, SARDH, MTTP, PCDH9, MAGEC1, RBM12, CAPN8, RPAP2, MS4A6E, MYO5B, SFSWAP, RPRD2, ARFGEF3, KIF24, DNAH5, TSC2,
OR5L1, FBN3, ZNF511, CDC14B, MCOLN3, TTC17, PSG2, IQCE, ERBB4, PRMT2, ATP2C2, NKX3-1, PCDHG@, CLEC6A, MED20, FGD5, COL22A1, TTN, MUC5B, SCN4B, ZFP42, ATF7IP2, OR5D18, OR52B6, TNS3,
ATG2B, MRGPRE, DCAF1, FCGR2B, KRT14, ZNF835, ESRRA, NTM, MUC4, MAP3K9, SLITRK1, UNC79, DLC1, PM20D1, SVOPL, SASH1, ZNF518B, UGT3A2, PCDH10, OR51A4, TMEM117, FLJ34521, SLC30A8, FKBP3, JMJD7,
SELP, SHTN1, TNXB, ROCK1, HSD17B7, AGBL4, ZSCAN5DP, JMY, KCNG3, PLCB2, ZNF527, TGM6, SLC17A9, HTR2B, ISL1, PIK3C3, CFB, ROBO2, ABLIM2, SLC47A2, POTEM, LAMB3, PASK, UBL7, EPB41L3,
CFHR4, F2RL2, MYBPHL, ADAM19, SALL4, TRDN, ARHGAP31, KRTAP10-3, SMO, CTAGE4, ANKRD26, ALAS2, BTBD1, MUC5AC, ARMC1, RIMBP2, DDX5, UNC13C, NOS1AP, PREX1, APP, NALCN, ARHGAP35, GIMAP2, ADAMTSL2,
DDX50, EPHA5, ARMC9, HOXA4, VPS39, TNN, POTEE, H2BC18, ARL4AP1, LOXL3, SP140, CLMN, PEA15, OR4M1, TRHR, ROBO1, INTS6L, KCNV1, RPS6KA2, CCDC27, OR14I1, RRP12, OLFM1, PPP2R2C, FZD10,
LINC00544, NBEA, SLC25A2, NEUROD6, CPNE1, USP28, TCTN3, JOSD2, COL15A1, FBN1, ASB17, MDGA2, NLRP10, VPS13A, ITGB2, RGPD3, IFITM2, FLG, CSHL1, TDG, DPM1, WDR64, NECAB2, ARHGEF40, ARSH,
OR8H3, CACNA1E, SETBP1, TATDN2, GSAP, CSPG4, POLR3E, FAM47C, ACTC1, COG2, RSPH14, TACR3, OR8B3, RADIL, MAB21L3, FREM2, MEOX2, ZNF732, LATS1, OTOA, RYR1, SLC17A8, GPR32, ZFYVE28, THSD7A,
PDE11A, OR10G4, CEP128, TBX18, PNPLA1, SLC8A1, PLEKHH1, ZNF83, VPS11, GSDMA, MACF1, NPHP4, MAPK8IP1, PSMD14, ARF6, PLCH2, TUBGCP5, NDRG3, TRPA1, CLEC4D, GABRA2, CCDC62, ZFP69, GYS1, ODAD4,
ZZZ3, OR7A10, PRDM9, SEMG2, PWP2, SH3TC1, UGP2, LCE3D, CASP8AP2, CPNE5, THRAP3, PIK3C2B, DISP1, FAM135B, FTCD, CACNA1C, GTF3C1, PTPRD, KCNG4, ERMAP, HCN1, GRID2, LRP1B, KLHL4, DOCK1,
RGS22, NCAN, MRPS18B, FBXO3, KIF6, H2AB1, LRP2, TGIF2LY, ZCCHC24, EGFR, SNX13, OR6M1, VAV3, ZBTB35, FCRL3, CPS1, PRPS1L1, ZNF782, ADAMTS12, PIK3C2G, NKAIN2, HSPG2, MAGEB1, KLHL29, AGL,
GRM7, PRODH2, PRTG, CAPN1, MMP26, ABCC1, SLC39A11, PTPRZ1, OR6N2, HAL, DLK1, COL5A2, HHIPL2, BCLAF1, IGHMBP2, LBX2, DLGAP2, TG, XIRP2, POTEH, SPTA1, FRRS1, TP53, PLA2R1, CSMD3,
PCDH7, ZACN, MAT2A, STYXL2, OMG, H2BC3, OR13A1, CCDC102B, PASD1, KLHL42, C2CD4A, SLC38A5, STEAP1B, SETX, CCDC22, TSHZ3, ARID4A, MTCL2, ZNF252P, SLIT3, NHS, FHAD1, WNT9B, HPX, OR4C16,
MYBPC1, ITGA5, AVPR2, RIPOR1, TANC2, MUC12, SLC7A13, ITGB4, PRKCSH, JMJD7-PLA2G4B, GTSE1, SLITRK5, FOXP4, RUSC2, GPR179, KCNH6, DSG2, PSG4, CD1B, ANO5, SPOCK3, LRFN5, CCDC14, RHOBTB2, CNTNAP5,
KIF26B, PDIA2, ITIH6, OR2L3, PCDH11Y, OVCH1, CCNE2, USP24, PPARGC1B, RAD54B, CSMD2, CNTLN, ZNF705G, GLI4, FADD, BACH1, OR51L1, OR2C3, F2, NRG4, DISC1, GOLGA8N, OR4K15, NCAM1, AMPH,
DNAH9, GRM8, IGF2, DENND4B, PRSS2, OR2T12, PAIP1, OBSCN, F11, UBQLNL, DICER1, LRRC4C, OR5AR1, NF1

Gene list: SK-MES-1
